Organism: Pseudomonas aeruginosa PAO1
Source: Gene Ontology annotations
Aspect: molecular function
Evidence codes: IBA biological aspect of ancestor

Genes annotated directly (1):
- davD: enables, IBA

GO term: succinate-semialdehyde dehydrogenase (NAD+) activity
Catalysis of the reaction: succinate semialdehyde + NAD+ + H2O = succinate + NADH + H+.
Identifier: GO:0004777
Parent terms: is a aldehyde dehydrogenase (NAD+) activity; is a succinate-semialdehyde dehydrogenase [NAD(P)+] activity
